# Obesity, Abdominal

Organism: Homo sapiens
Source: Harmonizome dataset HuGE Navigator Gene-Phenotype Associations
Set type: phenotype
Association: gene-phenotype associations by automated GWAS curation
Measurement: genetic association by text-mining

Genes (58):
ABCG2, ACACB, ACE, ADIPOQ, ADRB2, ADRB3, APOA1, APOA5, APOB, APOC1, APOC3, APOE, BDNF, BRAF, CRP, CYP2A6, CYP2C19, CYP2C9, DENND1A, DIO2, FAIM2, FTO, GJA4, GNPDA2, GRHL2,
HNF1A, IL6, IRS1, KCTD15, LCT, LEP, LEPR, LHCGR, LRRFIP1, MC4R, MTHFR, MTTP, NOS3, NPC1, PCSK1, PEMT, PER2, PNPLA3, PPARD, PPARG, PPARGC1A, PRRC2A, PTEN, RETN, SEC16B,
SH2B1, SLCO1B1, SOX5, SREBF1, THADA, TMTC1, TRIB2, UCP2
